Kinase: LMTK2 (lemur tail kinase 2)
Species: Homo sapiens
Database: KEA3, prePPI library
Content: binding partners predicted by PrePPI

Interacting proteins (226):
CSNK1G2, LATS1, MAP3K21, CDK5, MARK4, TGFBR2, MATK, TNK2, HIPK3, YES1, CDK1, CHUK, MAP4K3, TAOK3, CSNK2A3, PIM1, CSNK1D, BRAF, JAK1, UHMK1, HIPK2, PRKCA, CSNK1E, ATM, SORT1,
ELAVL1, MERTK, PRKCB, STAT3, STAT1, MYO6, DYRK1A, MAP2K4, RYK, KALRN, STK11, EIF2AK2, TEC, PRKCZ, MAPK3, TGFBR1, YWHAE, GRK1, PRKACB, CAMK1, DMPK, TNK1, STK35, CAMK2G, NLK,
EPHB2, CDK5R1, ALK, CLK4, CCND3, DDX3X, CSNK2A2, PRKD1, TRIM28, FGFR1, SMAD3, LIMK1, ULK1, LRRK2, PTPN11, PRKAA1, RPS6KA3, PDGFRA, JAK3, ERBB3, IGF1R, KDM6B, ABL1, GRK2, TRAF6,
MAPKAPK2, MAP2K7, FLT1, AP2B1, NBN, MAP3K8, RB1, PDGFRB, MAP2K1, FYN, MAPK7, INSR, YWHAB, STK4, RAF1, CDK2, PAK1, PLK1, HCK, SMG1, EIF2AK1, PAK4, STK26, SRPK2, ERN1,
MAPK6, IRAK1, TAF1, MAP3K11, PRKCI, SRC, PHKG2, MAPK8, AKT1, CLK3, ABL2, MAP3K7, MKNK2, LMTK1, INSRR, FGFR3, MAP3K5, STK24, PRKACA, ARAF, RIPK1, MTOR, CDKL5, ITK, RET,
PDPK1, APP, PTK2B, CSK, NEK3, EGFR, LCK, MAP3K10, PAK2, SRMS, STK3, RPS6KA4, MAP3K4, MAPKAPK5, YWHAG, PPP1R2, GSK3B, MAP3K13, EIF2AK3, GSK3A, CDK13, GRK5, OXSR1, PRKCQ, DAPK1,
BLK, CSNK1A1, LYN, MAP3K12, CDK9, GUCY2F, PPP1CA, TAOK1, NTRK3, ABI1, MAP3K3, FGFR2, CAMKK2, VRK1, SRPK1, FES, MAP3K2, MAPK15, PRKAA2, TRIB3, CSNK2A1, SFN, LRRK1, MAPK1, ACVR1B,
PPP1R3A, KIT, CLK1, ZAP70, LMTK2, SYK, EP300, FER, TLK2, MYO3A, MAP3K1, LATS2, CCND1, VRK2, TRPM7, CDK12, CAMK2B, FGR, IRAK3, MAP3K9, NEK2, FLT3, MARK3, PPP1CC, MRE11,
SNRK, AXL, EPHB1, JAK2, KSR1, ERBB2, RPS6KB1, BCR, MAPK14, LMTK3, CCNB1, TNIK, JUN, BRCA1, STK25, MARK2, PTK2, BMPR2, PRKAR2A, PRKCE, BMX, MAP2K3, TRIM24, TYK2, CAMK2A,
PRKCD
